Organism: Homo sapiens
Source: MSigDB 2026.2.Hs, Human Phenotype Ontology

Members (36):
- BCL11A (BCL11 transcription factor A)
- SYT1 (synaptotagmin 1)
- RAI1 (retinoic acid induced 1)
- PDE4D (phosphodiesterase 4D)
- MARK2 (microtubule affinity regulating kinase 2)
- OBSL1 (obscurin like cytoskeletal adaptor 1)
- CSGALNACT1 (chondroitin sulfate N-acetylgalactosaminyltransferase 1)
- KCNJ6 (potassium inwardly rectifying channel subfamily J member 6)
- PPP3CA (protein phosphatase 3 catalytic subunit alpha)
- FLNA (filamin A)
- SC5D (sterol-C5-desaturase)
- PCGF2 (polycomb group ring finger 2)
- ASNS (asparagine synthetase (glutamine-hydrolyzing))
- PPFIA3 (PPFI scaffold protein A3)
- AUTS2 (activator of transcription and developmental regulator AUTS2)
- SPEN (spen family transcriptional repressor)
- MED25 (mediator complex subunit 25)
- ZNF462 (zinc finger protein 462)
- CHD5 (chromodomain helicase DNA binding protein 5)
- MADD (MAP kinase activating death domain)
- RFX7 (regulatory factor X7)
- FLCN (folliculin)
- CHRNA7 (cholinergic receptor nicotinic alpha 7 subunit)
- KDM2B (lysine demethylase 2B)
- BICRA (BRD4 interacting chromatin remodeling complex associated protein)
- WDR26 (WD repeat domain 26)
- ATXN7L3 (ataxin 7 like 3)
- CASP2 (caspase 2)
- DPYD (dihydropyrimidine dehydrogenase)
- PGM2L1 (phosphoglucomutase 2 like 1)
- ZEB2 (zinc finger E-box binding homeobox 2)
- REL (REL proto-oncogene, NF-kB subunit)
- PRKACB (protein kinase cAMP-activated catalytic subunit beta)
- CCDC8 (coiled-coil domain containing 8 subunit of 3M complex)
- PAX3 (paired box 3)
- XPO1 (exportin 1)

Gene list: HP_PROMINENT_NASAL_TIP
Prominent nasal tip
Exact source: HP:0005274
